# impotence

Organism: Mus musculus
Source: Rat Genome Database disease ontology annotations
Evidence codes: IAGP association of genotype and phenotype; ISO sequence orthology

A sexual dysfunction that is characterized by persistent or recurrent inability to achieve or to maintain an erection during sexual activity.

Genes annotated directly (43):
- Adamtsl2 (ADAMTS-like 2): IAGP from MouseDO
- Ager (advanced glycosylation end product-specific receptor): treatment, ISO PMID:23698784
- Agt (angiotensinogen): treatment, ISO PMID:17616753
- Akt1 (Akt serine/threonine kinase 1): treatment, ISO PMID:21235725
- Bad (BCL2-associated agonist of cell death): treatment, ISO PMID:21235725
- Bax (BCL2-associated X protein): treatment, ISO PMID:21235725
- Bcl2 (B cell leukemia/lymphoma 2): ISO from CTD PMID:12394778; ISO PMID:12394778 | treatment, ISO PMID:21235725
- Bcl2l1 (BCL2-like 1): ISO from CTD PMID:12394778; ISO PMID:12394778
- Casp3 (caspase 3): treatment, ISO PMID:21235725
- Ccnd1 (cyclin D1): ISO PMID:17137605
- Ccnd2 (cyclin D2): ISO PMID:18068478
- Cfl1 (cofilin 1, non-muscle): ISO PMID:25923835 | treatment, ISO PMID:25444982
- Cnr1 (cannabinoid receptor 1): ISO PMID:17850365
- Dynll1 (dynein light chain LC8-type 1): treatment, ISO PMID:17433082
- Edn1 (endothelin 1): ISO from CTD PMID:12002441; ISO PMID:17420087
- Ednra (endothelin receptor type A): ISO PMID:17420087; ISO from CTD PMID:18823320
- Fabp4 (fatty acid binding protein 4, adipocyte): ISO PMID:17137605
- Fgf2 (fibroblast growth factor 2): ISO PMID:15758817
- Gja1 (gap junction protein, alpha 1): ISO PMID:17146929
- Grin3a (glutamate receptor ionotropic, NMDA3A): ISO from CTD PMID:19295509
- Grk2 (G protein-coupled receptor kinase 2): ISO PMID:30226217
- Hdac3 (histone deacetylase 3): ISO PMID:24636283
- Hdac4 (histone deacetylase 4): ISO PMID:24636283
- Igfbp3 (insulin-like growth factor binding protein 3): ISO PMID:21595839 | treatment, ISO PMID:24576658
- Il6 (interleukin 6): treatment, ISO PMID:21492407; ISO PMID:24467772
- Kdr (kinase insert domain protein receptor): ISO PMID:16422887
- Mcam (melanoma cell adhesion molecule): ISO PMID:24023647
- Nos1 (nitric oxide synthase 1, neuronal): ISO PMID:23535456 | treatment, ISO PMID:23522997; ISO PMID:23698784
- Nos2 (nitric oxide synthase 2, inducible): ISO PMID:19554009
- Nos3 (nitric oxide synthase 3, endothelial cell): ISO from CTD PMID:12002441; ISO PMID:17420087; ISO PMID:20807325 | treatment, ISO PMID:29260891
- P2ry1 (purinergic receptor P2Y, G-protein coupled 1): ISO PMID:19303093
- P2ry2 (purinergic receptor P2Y, G-protein coupled 2): ISO PMID:19303093
- Pde5a (phosphodiesterase 5A, cGMP-specific): ISO PMID:15578039; ISO PMID:15667904; ISO PMID:15920460
- Prkg1 (protein kinase, cGMP-dependent, type I): ISO PMID:17355372
- Prl (prolactin): ISO from CTD PMID:15829128
- Shbg (sex hormone binding globulin): ISO from CTD PMID:17961146
- Sirt1 (sirtuin 1): treatment, ISO PMID:24467772
- Tgfb1 (transforming growth factor, beta 1): ISO PMID:18778311; ISO PMID:27051243
- Thbd (thrombomodulin): ISO PMID:11596671
- Tnf (tumor necrosis factor): treatment, ISO PMID:24467772
- Vegfa (vascular endothelial growth factor A): ISO from CTD PMID:12002441
- Vip (vasoactive intestinal polypeptide): ISO from CTD PMID:10233493
- Xrcc1 (X-ray repair complementing 1): susceptibility, ISO PMID:18582155

Further genes annotated to more specific terms (3):
Angpt2, Apod, Tgfbr2

Identifier: DOID:1875
Synonyms: erectile dysfunction; male impotence; male sexual impotence; sexual impotence
Parent terms: is a sexual dysfunction
Child terms with annotated genes: vasculogenic impotence (4)
